Organism: Mus musculus
Source: Enrichr library Azimuth 2023
Set type: marker genes of a cell type
Resource: https://azimuth.hubmapconsortium.org/

Genes (9):
Etv1, Galntl6, Grin3a, Nxph1, Pvalb, Rgs6, Sgcz, Sst, Whrn

Gene set: Mouse Motor Cortex-cluster-Sst+ Pvalb+ Etv1+ GABAergic Neuron
